Gene set: Charcot-Marie-Tooth disease type 2P ORPHA:300319
Species: Homo sapiens
Database: Enrichr library Orphanet Augmented 2021
Set type: genes associated with a disease
Resource: http://www.orphadata.org/

Genes (101):
- ABCA2 (ATP binding cassette subfamily A member 2)
- ABCF3 (ATP binding cassette subfamily F member 3)
- ACAP3 (ArfGAP with coiled-coil, ankyrin repeat and PH domains 3)
- AJM1 (apical junction component 1 homolog)
- AKAP8L (A-kinase anchoring protein 8 like)
- ANAPC2 (anaphase promoting complex subunit 2)
- AP2A1 (adaptor related protein complex 2 subunit alpha 1)
- ARFGAP1 (ARF GTPase activating protein 1)
- ARRDC1 (arrestin domain containing 1)
- ATG2A (autophagy related 2A)
- ATP13A1 (ATPase 13A1)
- BRAT1 (BRCA1 associated ATM activator 1)
- BRF1 (BRF1 general transcription factor IIIB subunit)
- CLASRP (CLK4 associating serine/arginine rich protein)
- CLCN7 (Cl-/H+ antiporter 7)
- CPSF1 (cleavage and polyadenylation specific factor 1)
- CUL9 (cullin 9)
- DCAF15 (DDB1 and CUL4 associated factor 15)
- DGKQ (diacylglycerol kinase theta)
- E4F1 (E4F transcription factor 1)
- EDC4 (enhancer of mRNA decapping 4)
- FAAP100 (FA core complex associated protein 100)
- FZR1 (fizzy and cell division cycle 20 related 1)
- GAK (cyclin G associated kinase)
- GIT1 (GIT ArfGAP 1)
- GLI4 (GLI family zinc finger 4)
- GNB2 (G protein subunit beta 2)
- GRINA (glutamate ionotropic receptor NMDA type subunit associated protein 1)
- HGS (hepatocyte growth factor-regulated tyrosine kinase substrate)
- IGHMBP2 (immunoglobulin mu DNA binding protein 2)
- INO80E (INO80 complex subunit E)
- INPP5E (inositol polyphosphate-5-phosphatase E)
- INTS1 (integrator complex subunit 1)
- IRF2BP1 (interferon regulatory factor 2 binding protein 1)
- KIFC2 (kinesin family member C2)
- KLHL22 (kelch like family member 22)
- LDB1 (LIM domain binding 1)
- LMF2 (lipase maturation factor 2)
- LRSAM1 (leucine rich repeat and sterile alpha motif containing 1)
- LZTR1 (leucine zipper like post translational regulator 1)
- MAN1B1 (mannosidase alpha class 1B member 1)
- MAPK8IP3 (mitogen-activated protein kinase 8 interacting protein 3)
- MED25 (mediator complex subunit 25)
- MINK1 (misshapen like kinase 1)
- MROH1 (maestro heat like repeat family member 1)
- MUS81 (MUS81 structure-specific endonuclease subunit)
- NDOR1 (NADPH dependent diflavin oxidoreductase 1)
- NEURL4 (neuralized E3 ubiquitin protein ligase 4)
- OGFR (opioid growth factor receptor)
- PANK4 (pantothenate kinase 4 (inactive))
- PCNX3 (pecanex 3)
- PICK1 (protein interacting with PRKCA 1)
- PIGQ (phosphatidylinositol glycan anchor biosynthesis class Q)
- PNPLA6 (patatin like domain 6, lysophospholipase)
- POLRMT (RNA polymerase mitochondrial)
- POMT1 (protein O-mannosyltransferase 1)
- PRKCSH (PRKCSH beta subunit of glucosidase II)
- PTGES2 (prostaglandin E synthase 2)
- PTOV1 (PTOV1 extended AT-hook containing adaptor protein)
- PTPN23 (protein tyrosine phosphatase non-receptor type 23)
- RAB40C (RAB40C, member RAS oncogene family)
- REXO1 (RNA exonuclease 1 homolog)
- RHOT2 (ras homolog family member T2)
- RNF123 (ring finger protein 123)
- RNF31 (ring finger protein 31)
- RTEL1 (regulator of telomere elongation helicase 1)
- RUSF1 (RUS family member 1)
- SBF1 (SET binding factor 1)
- SCAF1 (SR-related CTD associated factor 1)
- SCAP (SREBF chaperone)
- SCRIB (scribble planar cell polarity protein)
- SCYL1 (SCY1 like pseudokinase 1)
- SELENOO (selenoprotein O)
- SGSM2 (small G protein signaling modulator 2)
- SKIC2 (SKI2 subunit of superkiller complex)
- SNAPC4 (small nuclear RNA activating complex polypeptide 4)
- STARD3 (StAR related lipid transfer domain containing 3)
- STK11IP (serine/threonine kinase 11 interacting protein)
- TAB1 (TGF-beta activated kinase 1 (MAP3K7) binding protein 1)
- TAF1C (TATA-box binding protein associated factor, RNA polymerase I subunit C)
- TAOK2 (TAO kinase 2)
- TBC1D17 (TBC1 domain family member 17)
- TELO2 (telomere maintenance 2)
- TMEM259 (transmembrane protein 259)
- TMEM94 (transmembrane protein 94)
- TNK2 (tyrosine kinase non receptor 2)
- TRPC4AP (transient receptor potential cation channel subfamily C member 4 associated protein)
- TSC2 (TSC complex subunit 2)
- UCKL1 (uridine-cytidine kinase 1 like 1)
- USP19 (ubiquitin specific peptidase 19)
- USP35 (ubiquitin specific peptidase 35)
- WASH7P (WASP family homolog 7, pseudogene)
- WDR24 (WD repeat domain 24)
- XAB2 (XPA binding protein 2)
- ZBTB17 (zinc finger and BTB domain containing 17)
- ZC3H3 (zinc finger CCCH-type containing 3)
- ZFTRAF1 (zinc finger TRAF-type and ring finger containing 1)
- ZGPAT (zinc finger CCCH-type and G-patch domain containing)
- ZNF653 (zinc finger protein 653)
- ZNF692 (zinc finger protein 692)
- ZNF865 (zinc finger protein 865)
